Organism: Macaca mulatta
Source: Gene Ontology annotations
Aspect: cellular component
Evidence codes: IEA electronic annotation

Genes annotated directly (3):
- MPHOSPH8 (M-phase phosphoprotein 8): part of, IEA
- TASOR (transcription activation suppressor): part of, IEA
- PPHLN1 (periphilin 1): part of, IEA

GO term: HUSH complex
A protein complex that mediates transcriptional silencing of mobile genetic elements, such as retroviruses and transposable elements. In human, it is composed of TASOR, PPHLN1 and MPHOSPH8.
Identifier: GO:0140283
Parent terms: is a chromatin silencing complex
